Gene list: PRKAB1 IDG kinase ARCHS4 coexpression
Species: Homo sapiens
Database: Enrichr library ARCHS4 IDG Coexp
Set type: genes whose expression correlates most with the named gene across public RNA-seq samples
Resource: http://amp.pharm.mssm.edu/archs4

Genes (299):
CACNA1A, BNIP3P28, SPECC1L-ADORA2A, STOML1, HNRNPA1P54, OLA1P3, ADAM29, NEK5, ATP6V0A2, CMB9-22P13.1, TMEM116, ORC6, TCTN1, GFOD2, AP1M1, COL28A1, RP11-153I24.5, TRIM73, FUT1, RP4-738P11.4, GNRHR2, XIAP, ZNF382, ZNF320, CCDC150,
NUBPL, EBPL, USP8, GOSR1, ADGRF1, RP11-308D16.2, ZNF766, RP11-2I17.1, RPSAP36, RP11-484L7.2, CCDC125, ZNF215, RASEF, TMEM145, ADAMTS4, ZNF445, LRRC57, CABP4, SBF2, HERC2P8, KCNG4, METTL2B, PTX4, MPV17L, ZNF157,
ICAM4, NCALD, TMPRSS11BNL, MBD5, CRYBB2P1, NOL9, KIN, EFCAB11, C2orf81, AC012454.4, MGC2752, SENP7, ZNF347, ADAMTSL3, APOOL, CTC-281F24.3, PEX13, SLC60A2, MYLK3, MGAT4C, SLC52A1, ZKSCAN3, AC013470.8, HYKK, BTBD9,
EFCAB12, RPL23AP87, HLA-DQA1, FBXL18, SPDYE14, TMEM68, ZNF554, HFE, P2RX5-TAX1BP3, OR7E94P, MCF2L2, CHST6, ARMC10, RND1, TTC34, NMNAT1, SAG, CYSLTR1, RP4-809F4.1, STRC, TMEM212, ZDHHC24, NANOGP1, ZNF234, TRIM41,
ZNF8, PRR3, ZNF620, SPACA6, CTD-2542C24.2, SPINK9, RP11-570L14.1, MYCBPAP, AP006285.1, NPM1P11, SLC14A2, PDE4C, KPNA5, FMO6P, NCBP3, PXMP4, C2CD3, ZNF716, CNKSR3, RP11-400G3.3, CEACAM22P, ATF6B, TOGARAM2, RP11-339B9.1, ANKRD36B,
RP11-586D19.1, MSH5, ZNF283, LYPD5, ZNF70, SPIRE2, SHE, ZNF774, ALG14, AP006285.2, PSMD9, ZNF506, TMCC3, TMEM182, WDPCP, GPR82, AGRP, PAAF1, ZNF225, PGBD4, ORC4, TBC1D8B, CTCFL, AGO3, C1orf167,
ZNF556, FAM221A, ZNF726, PCSK7, FRMPD1, ZNF891, AC092933.4, C15orf40, FAM153CP, CCL16, SLC27A5, NKAP, CNOT7, FBXL20, FCAR, LRRC37A5P, ZNF397, FUT2, CRPPA, PEX26, ATXN3, GTF2IRD2, PLEKHD1, ZNF26, ZNF793,
ASTN2, RP11-583F2.1, RASGRP3, FTO, AC073464.11, ZBTB8A, ATP1A4, DISP2, PPP5D1P, KLHL33, ANKLE2, OAZ3, HCAR1, CTD-2521M24.4, LY6G5C, RP11-286N22.8, PDE12, MANSC1, CTB-134H23.3, TIMM50, ZNF844, GRM6, TSLIG3C, SULT1C2, KIR3DX1,
NPFFR1, IDO2, MRPS17P1, BCAS4, RP11-10G12.2, ZNF99, RP11-153M7.3, NSRP1, OFD1P17, PARP15, GNE, TLCD2, CA5A, DRAXIN, RP11-266L9.1, C2orf92, SLC25A16, ADGRD2, RPL35AP19, CHST12, ORAI2, BNIP3P37, RDH13, ZNF785, SLC28A2,
ZNF268, METTL2A, RP11-266I3.1, GEMIN6, CLCN2, TCEANC2, RABL2B, CLN3, RPS6KA5, ZNF383, FAHD2P1, LRRC74BNL, RP11-331G2.6, NUGGC, RNF19BPY, HELB, MPLKIP, CENPK, CYP46A1, ZNF788P, ECEL1P2, SLC36A2, ZNF829, TMEM192, PSPN,
IZUMO2, CDHR4, HERC2P5, C5AR2, CEP41, RP11-270M14.1, LRCH3, SLC35E3, FAM177A1, MORN3, CYB5R5, C4orf36, IARS2P1, SPRYD4, L2HGDH, ZNF562, ING5, ZBTB8B, LRTOMT, SPC25, DHODH, PCDH11Y, AC073065.3, SLC9A4, EPB41L4A,
POLR2J3, PUS10, RAD51D, SCIMP, F2RL3, RPP14, XKR9, MED15P9, ZBTB25, BCL2L15, RP11-307A17.2, AP4S1, OPHN1, PCDHGA6, OPA3, KAT7, RP11-5P18.1, CCNB3P1, YIPF4, PKD1L2, NFS1, CCDC122, TMEM213, ZNF665
